Organism: Canis lupus familiaris
Source: Gene Ontology annotations
Aspect: molecular function
Evidence codes: IBA biological aspect of ancestor; IEA electronic annotation; ISS sequence or structural similarity

Genes annotated directly (1):
- RAB11A (RAB11A, member RAS oncogene family): enables, ISS; IEA

Genes annotated directly: enables, IEA (12):
- CCDC88B (coiled-coil domain containing 88B)
- DNAH6
- DNAH5
- A0A8I3MWS8
- A0A8I3MY17
- RILPL1 (Rab interacting lysosomal protein like 1)
- RAB11FIP3 (RAB11 family interacting protein 3)
- RILPL2 (Rab interacting lysosomal protein like 2)
- BICD2 (BICD cargo adaptor 2)
- A0A8I3MC67
- DNAH14
- A0A8I3P0L5

Genes annotated directly: enables, IEA; IBA (10):
DNAH17 DNAH1 DNAH2 DNAH7 DNAH9 DNAH11 DNAH8 DNAH3 DYNC1H1 DNAH12

Genes annotated directly: enables, IBA; IEA (6):
HOOK2, HOOK3, RILP, CCDC88C, CCDC88A, HOOK1

GO term: dynein light intermediate chain binding
Binding to a light intermediate chain of the dynein complex.
Identifier: GO:0051959
Parent terms: is a protein binding
